Organism: Homo sapiens
Source: ChIP-Atlas target genes
Method: ChIP-seq peaks within 1 kb of the transcription start site, averaged over public experiments; at most 1,000 genes are listed

Genes ranked by mean peak score (1000):
PGK1, EPC1, MTRNR2L8, STRIP2, CPSF6, PABPC1, MTRNR2L2, RPL8, ZNF800, HNRNPF, SERP1, EIF2A, AGO2, TCTA, RHOA, SEC16A, C9orf163, SYPL1, RPS20, GDI2, TOP1, RAP1B, PABPC4, KPNA4, DPP7,
ZC3H7B, RANGAP1, SCAND1, PSMD3, FUBP3, SREBF2, CHMP4B, MAP1LC3B, FBXO31, DNAJC5, ADNP, C8orf76, TUBB4B, PRRC2B, SMNDC1, NSD2, SET, FNIP1, SMC4, IFT80, TSTD2, NCBP1, SLTM, RHEB, DNAJC25-GNG10,
DNAJC25, PTPN1, SURF4, CYC1, SURF6, ATP5F1B, DYRK1A, HINT1, OSGIN2, ANKRD10, RPLP2, RAB18, ACSL3, UPF1, SLC5A3, MRPS6, TRIB1, PTK2, CAPZA2, CBFB, SND1, TEX10, MCU, HSPA5, PPP4R3A,
MTA2, RPL14, RGPD2, RGPD1, YTHDF3, RPS15, LSM14A, TOR4A, ZEB1, SRPK2, HP1BP3, SLC71A1, WEE1, ATAD2, RAN, ZNF282, TRA2B, PKM, WTAP, SOD2, GNAI2, ADRM1, FNTA, ETS1, RAD21,
DDT, CLTA, PTPN9, MTDH, HNRNPM, GNB1, C1QBP, MOCS3, DPM1, PHC2, KLF6, XPO1, SEC61B, ALG2, ASF1A, ZMYND19, UBE3C, PITX1, NCOA5, FAM91A1, RAB14, ILKAP, GSN, CIZ1, ACTN4,
SS18L1, PSMA7, PLEKHF2, FBXW5, C8G, NAPRT, POLR2J3, DIDO1, LUC7L3, HM13, YWHAZ, TMSB10, HNRNPA0, ATP6V1G1, CRLS1, ABL1, NFKBIZ, BLOC1S4, NSMAF, BRD3, RPS21, MAP4K5, ATL1, ARGLU1, SETD2,
NCOA4, PUM2, SIRT7, NUP188, DOLK, INTS8, HEXB, GRINA, RIC1, NOTCH1, ITCH, NIBAN2, HECTD1, TEAD1, HSPA9, NUFIP2, FOXD1, UAP1L1, ZNF639, PSPC1, CAMSAP1, SRSF2, SLC4A7, MFSD11, SETX,
BANP, NOCT, NACC2, RABL6, PXT1, KCTD20, MAML1, RPS19, TP53RK, NPDC1, BAZ1B, DDTL, PDIA4, EEIG1, CNIH1, TNFRSF10B, PPP1R35, RELT, AKIRIN2, UBA52, OGFR, ATP2A2, EIF2S2, USP34, ARF6,
BAG3, TAF2, FIP1L1, PHLDA3, H3-3B, FBXO11, LONP1, CATSPERD, PPP1CB, HMGA1, RAPGEF1, DDX19B, AARS1, SLC30A5, RPS6, ARRDC1, UFSP1, WDFY2, UBE2L3, TNFRSF10D, SRSF7, CDCA4, ZYX, RAB5IF, MAP2K3,
FAM131B, CKS2, PLAG1, CHCHD7, AKAP13, RPL12, LRSAM1, ZNF7, AMD1, SPATA1, GNG5, RBBP6, CTPS1, LIMD1, ZCCHC3, UBOX5, FASTKD5, PTP4A1, ANAPC11, ALYREF, PRDX1, SEPHS1, PSPH, CCT6A, MRFAP1,
EID2, SPTAN1, DDX17, ATP13A3, SLC12A4, RAD23B, SLC1A5, MAPK8, ZSCAN25, ZMYND11, KMT2D, BZW1, EIF4G1, CAPN2, STK17A, SLC52A2, RUSC2, FBXL6, CCNL1, SLC25A3, PET117, KAT14, DUSP16, BAG2, OSER1,
FAM120AOS, FAM120A, DPH7, SACK1G, CYCS, SRRT, AHCTF1, SELENOT, ELOB, EDF1, PITHD1, IER5L, CSTB, HNRNPLL, C6orf62, RPL13, MRTFA, RAC1, MYL12A, SUZ12, WAC, NDUFV3, PTBP3, SCD, CABLES2,
ARIH2, PHLDA2, PURB, COMMD5, NAA16, MTRF1, ITGB1, ODC1, COTL1, EIF3A, ELK3, DAZAP1, ZFTRAF1, UBXN4, RNASEH1, PBX3, OPLAH, EIF4H, TIPARP, NAMPT, RPS4X, TXLNA, LARP4B, TOR1B, RGL1,
RBM17, ARPC5, QSOX2, SLC20A1, VPS28, VCP, MIGA2, ZNF746, SERBP1, RPSA, NUCLEOLIN, TRAF3, PSMD2, IQANK1, SACK1H, RSRP1, RNPS1, LDHA, UBE2J2, DYRK3, CEBPB, USP36, SEC61A1, GGPS1, ARID4B,
DYNC2I2, FBXW4, YWHAB, BAZ1A, NSMF, FAM3C, BRD1, SESN2, RPLP1, PRRC2A, RALY, BRI3, CCAR1, UBE2D2, TBC1D31, PHRF1, EIF5, TMEM41A, RNF19A, SCRIB, MARCHF7, TPRN, RPL35, ARPC5L, PARK7,
DYNC1H1, CUL1, RPL10A, PUF60, TMEM70, NAA30, MAP3K20, UPF3A, GADD45A, SYNCRIP, CYREN, EIF3J, USP1, SUMO2, RPS23, ATP6AP1L, PRPF4, CDC26, TMED7-TICAM2, TMED7, MARK3, TRIB3, STAU1, TFRC, LSM8,
CARS2, ATP5MF-PTCD1, ATP5MF, MYH9, IMPA1, HNRNPAB, SLC25A25, RPS15A, NAIF1, ZNF623, PPM1B, ATP5F1E, STK3, SKP1, RBM5, CANX, MSL2, HNF4G, FKBP1A, PLAA, IFT74, EIF4A3, LATS2, USP7, ELOA,
TOR1A, NXF1, PRDM2, CLIC4, TTC9C, HNRNPUL2, FAM193A, NAV2, NAE1, B3GNT5, RPS26, PPP2CB, GEM, LOC100289561, PNRC2, H2AX, ERRFI1, PLXNB2, PANK2, UHRF2, GRPEL1, ZNF84, PTBP1, NANS, ZSWIM7,
USP3, TTC19, EIF4EBP2, HNRNPU, GAPVD1, EIF3B, DUSP6, SBNO1, POLR2M, OAZ1, MLLT10, RNF170, PFKP, HOOK3, GNB2, WRNIP1, MIS18BP1, TRAM1, RGPD8, RGPD6, RGPD5, STIP1, PDCD7, ZNF638, PPP6C,
ZKSCAN1, RBM12B, MXD1, CHKA, RNF138, FBXW2, PPP1R16A, GLI4, ANXA5, EP300, SPEN, PHF2, URGCP-MRPS24, URGCP, SNAPC4, TERF2, SH3GLB2, GATAD1, BPNT2, TXNL1, LPIN1, ARPP19, RPL36AL, MGAT2, CRKL,
ARPC1A, SPCS3, S100A11, UBQLN1, EZH2, STRBP, ECI1, WDR5, SRXN1, EXOSC6, B4GALT5, UBALD2, TRUB2, COQ4, PAFAH1B2, MED26, ANO6, CTNNA1, CHAMP1, SLC4A8, GALNT6, AXIN1, TBL2, ZNF326, VAV2,
CERS2, UHMK1, TNPO1, SCYL1, ANP32E, RC3H2, FRMD6, TSPAN3, NAA25, HEXIM2, DNAJB1, UBAC1, PPP2R2D, PCNX4, GTPBP1, WHAMM, MAPK1, NDUFAF6, ZFAND5, HERC4, TCF12, RPS29, RPL7A, PPP1R15B, MED22,
FNBP4, ADIPOR2, ATP1B3, ZBTB43, KIF5B, KDM1A, UBXN2B, SIAH2, RFWD3, TRIM4, EIF4A1, API5, RPS7, THUMPD2, NUP58, ITPRIP, ASAP2, TPM4, AGPAT2, KDM4B, TRAPPC14, GOLM1, TMEM117, TCFL5, FAM168B,
PDRG1, ADCK5, RABGEF1, TALDO1, PNN, LMTK2, PDIA6, DESI2, GPCPD1, NEK9, CRYM, UGDH, TMEM131, POLR2D, DPY19L4, CUL3, CNOT2, ARFGAP1, TPX2, NUDT3, XPA, KAT6A, FRYL, ZC3H12C, TRIP6,
APLP2, AP3D1, SQLE, MANBAL, DOCK7, SPSB1, PPP4C, C21orf91, ZNF3, RBPJ, CAND1, RRM2B, STK24, SRSF6, LARP1, HGH1, COMMD7, DVL1, TM2D2, PSMD8, LMNA, ELL, ADAM9, UBE2N, PCBP1,
CRK, AGAP3, FZD6, DOT1L, SYK, RHOT2, NAB1, PMPCA, IER5, ENTR1, TTL, RCC2, NBPF1, SRA1, CAPRIN1, MTHFD2L, ANKRD46, PAM16, FASN, GSK3A, ASPHD1, ZBTB21, DNAJB6, CHPF2, BCAP29,
PTPRG, CAMSAP2, PUS1, SRSF10, MKLN1, RPL36, ZNF572, RNF126, WWP1, CALM2, EXT1, UBE2S, RPL22, KDM7A, COX5B, ZNF143, SPOUT1, LRP5, ITGA5, BRD4, APMAP, STK35, SNTB2, PI4K2A, HSP90AA1,
CELF1, ST6GALNAC4, CDKN1B, PLK3, LRCH3, FARP2, CLK1, YBX1, BIRC2, ZNF786, ZBTB34, PTGES2, COL27A1, ACTB, RPS8, C5orf24, ZNF425, ZNF398, CPNE7, GTF3C6, BRAP, ACAD10, RPL38, RPL13A, NAA35,
BTG2, ZNF655, TOMM34, PRSS22, IMPDH1, TPRA1, ATG2A, NDUFV2, GRK6, CHIC2, VCPKMT, UBB, SMARCA4, NIPAL2, KHDC4, UPP1, GSPT1, EHMT1, CDCP1, RPL37, PGP, ISCA1, GOLGA8A, CCT5, ATPSCKMT,
WNK1, GOLPH3, ACTN1, HLA-A, P4HB, CREM, TBCA, SCAF11, PPARD, SKIDA1, RPS3A, SAV1, PTMA, PPP1R9B, ENDOG, UCK1, RHBDD2, LITAF, JPT1, SPATS2L, RTN4, PPP6R3, INAFM2, EEF2, VDAC1,
SRSF1, SRD5A1, FBRSL1, USP39, MRPL44, TMEM203, NDOR1, HSD17B12, BTBD1, ZC3HAV1, SRPK1, PELI1, UBE2V2, PEA15, LEMD2, KANSL2, JUN, GTF2B, GANAB, BCL2L1, DYNLT1, NIPA1, IGF2BP2, C8orf33, SLC2A1,
OTUD3, YTHDF1, TRIM11, ENO2, DDX23, ANKRD13A, PAK2, NOXA1, HMGN1, GPN2, ARFGEF2, VDAC3, PITPNA, CTNNAL1, SRSF11, SKI, RHOB, TRAPPC9, AHI1, UNC119B, EEA1, HAPSTR1, NHERF1, RPS27A, INSIG1,
CLHC1, ASPH, ASAP1, KMT2B, PHF3, CSNK1A1, MKNK2, GID8, ANKS6, XPC, LSM3, KCMF1, MBD3, LAMTOR1, CNOT3, PLEKHM2, GATAD2A, SH2B3, CTBP2, BRD2, RNF216, MKRN1, HMGB1, SEC63, NPC1,
SMIM19, SLC20A2, LRPAP1, E2F4, ZNF438, RAB10, PRDM4, CAPN15, TM9SF3, HOXB9, ARF1, PAFAH1B1, NAA20, MTCH2, EP400, ANP32B, WFDC3, TONSL, DNTTIP1, TAF10, ZNF782, STK11, TIGD5, SNX5, NOM1,
MGME1, KDM5B, FAM241A, EEF1D, TDRD7, PDE12, MSI1, EFNB2, ECPAS, CDK17, TRAFD1, PPP6R2, SACK1D, SLC38A10, KPNA3, PTPRA, PRKDC, MCM4, EFHD2, EFCAB14, ANKRD52, ATP6V0A2, SHBG, PEPD, FXR2,
DIP2B, TAF4, ID1, CLCC1, SCAF4, PAXBP1, NDUFB1, GSTO1, CPSF2, THAP4, RAB2A, GALNT2, ATG4B, AHCY, ZNF343, NCOA3, TBC1D9B, CLCF1, EFR3A, CD59, ZNF574, RNF149, PAM, GABPB1, CSGALNACT2,
USP6NL, NSUN6, GTF3C5, ARL5B, AHCYL1, TMEM245, SC5D, RBM12, HSPH1, CPNE1, MRPS26, SSU72, PSMD14, LYN, TPD52L2, RPL28, ZSWIM6, TBCC, GIGYF1, BICRAL, VAMP2, RNF10, NFE2L2, FOXK2, CBLB,
IP6K1, HMGCR, ERO1A, TSPAN4, TERF1, POLR2L, MKI67, ASB6, TAX1BP3, EMC6, SLC38A1, RALGDS, HSF2, EPHA2, TMEM71, RCOR1, PHF20L1, LRPPRC, CCT8, PMPCB, PLPP5, EIF5A, ARMC1, TRIM27, DNAJA2,
CAPN7, RPN1, REXO4, NARF, MACROH2A1, KBTBD8, ICMT, S100A13, RPS27, RAB12, HNRNPR, CHTOP, INKA2, ABCC1, RPL21, EIF4A2, DPM2, DENND5A, CNOT6, PPM1G, PARD3, KDM5C, CTDSP2, CCNF, RPS6KB2,
MVB12B, CITED4, STX17, SQSTM1, HMGB2, MARK2, TOB1, PTPN2, PRAG1, MCL1, ZNF12, UBE2I, ATAD3A, SLCO4A1, SENP6, KBTBD2, DMWD, CASP2, PTPMT1, PFKFB3, ERN1, RIMOC1, ITM2B, EGLN1, SIL1

Factor: BRPF3 (bromodomain and PHD finger containing 3)
